GO Biological Process Annotations 2023
Organism: Homo sapiens
Source: Harmonizome
curated annotations of genes with biological processes

protein de-ADP-ribosylation: ADPRH, ADPRS, MACROD1, MACROD2, OARD1
  The process of removing one or more ADP-ribose residues from a protein. (Gene Ontology, GO_0051725)
response to vitamin B6: KYNU
  Any process that results in a change in state or activity of a cell or an organism (in terms of movement, secretion, enzyme production, gene expression, etc.) as a result of a vitamin B6 stimulus. Vitamin B6 encompasses pyridoxal, pyridoxamine and pyridoxine and the active form, pyridoxal phosphate. (Gene Ontology, GO_0034516)
metanephric cap morphogenesis: OXSR1
positive regulation of macrophage tolerance induction: IRAK3
  Any process that increases the frequency, rate, or extent of B cell tolerance induction. (Gene Ontology, GO_0010933)
beta-glucoside metabolic process: GBA3
mitotic spindle disassembly: SPAST, VCP
alditol biosynthetic process: GOT1, PGPEP1
  The chemical reactions and pathways resulting in the formation of alditols, any polyhydric alcohol derived from the acyclic form of a monosaccharide by reduction of its aldehyde or keto group to an alcoholic group. (Gene Ontology, GO_0019401)
folic acid-containing compound catabolic process: MTHFS, PM20D2
  The chemical reactions and pathways resulting in the breakdown of folic acid and its derivatives. (Gene Ontology, GO_0009397)
negative regulation of cell killing: CR1, IL13, IL4
  Any process that stops, prevents, or reduces the frequency, rate or extent of cell killing. (Gene Ontology, GO_0031342)
tongue morphogenesis: INTU, TBX1, WDPCP
  The process in which the anatomical structures of the tongue are generated and organized. The tongue is the movable, muscular organ on the floor of the mouth of most vertebrates, in man other mammals is the principal organ of taste, aids in the prehension of food, in swallowing, and in modifying the voice as in speech. (Gene Ontology, GO_0043587)
regulation of muscle hypertrophy: LMCD1
  Any process that modulates the frequency, rate or extent of muscle hypertrophy. (Gene Ontology, GO_0014743)
regulation of mesodermal cell differentiation: GJA1
negative regulation of mononuclear cell proliferation: CRP, LILRB1, LST1, SOX11
  Any process that stops, prevents, or reduces the frequency, rate or extent of mononuclear cell proliferation. (Gene Ontology, GO_0032945)
alpha-glucoside transport: SLC5A1, SLC5A2
metanephric cortex development: PKD2
  The process whose specific outcome is the progression of the metanephric cortex over time, from its formation to the mature structure. The metanephric cortex is the outer region of the metanephros. (Gene Ontology, GO_0072214)
non-replicative DNA transposition: PGBD5
negative regulation of endothelial cell development: S1PR3, VEGFA
  Any process that stops, prevents or reduces the frequency, rate or extent of endothelial cell development. (Gene Ontology, GO_1901551)
mitotic cleavage furrow formation: RHOA
beta-alanine biosynthetic process: UPB1
  The chemical reactions and pathways resulting in the formation of beta-alanine (3-aminopropanoic acid), an achiral amino acid and an isomer of alanine. It occurs free (e.g. in brain) and in combination (e.g. in pantothenate) but it is not a constituent of proteins. (Gene Ontology, GO_0019483)
isoleucyl-tRNA aminoacylation: IARS1, IARS2
  The process of coupling isoleucine to isoleucyl-tRNA, catalyzed by isoleucyl-tRNA synthetase. In tRNA aminoacylation, the amino acid is first activated by linkage to AMP and then transferred to either the 2'- or the 3'-hydroxyl group of the 3'-adenosine residue of the tRNA. (Gene Ontology, GO_0006428)
regulation of collagen metabolic process: CEL, ITGB1, MFAP4
  Any process that modulates the frequency, rate or extent of the chemical reactions and pathways resulting in the metabolism of collagen, any of a group of fibrous proteins of very high tensile strength that form the main component of connective tissue in animals. (Gene Ontology, GO_0010712)
ncRNA deadenylation: PARN
modulation of inhibitory postsynaptic potential: NLGN2, RIMS1, RIMS2, UNC13B
dopamine uptake involved in synaptic transmission: SLC6A2, SLC6A3, SNCA
  The directed movement of dopamine into a presynaptic neuron or glial cell. In this context, dopamine is a catecholamine neurotransmitter and a metabolic precursor of noradrenaline and adrenaline. (Gene Ontology, GO_0051583)
peptidyl-diphthamide metabolic process: DPH1, DPH2, DPH3, DPH5, DPH6, DPH7
  The chemical reactions and pathways involving peptidyl-diphthamide, a modified histidine residue. (Gene Ontology, GO_0017182)
sensory perception of sweet taste: CALHM1, GNAT3, TAS1R2, TAS1R3
  The series of events required to receive a sweet taste stimulus, convert it to a molecular signal, and recognize and characterize the signal. This is a neurological process. (Gene Ontology, GO_0050916)
dTDP biosynthetic process: CMPK2, DTYMK
  The chemical reactions and pathways resulting in the formation of dTDP, deoxyribosylthymine diphosphate (2'-deoxyribosylthymine5'-diphosphate). (Gene Ontology, GO_0006233)
regulation of androgen secretion: NKX3-1
  Any process that modulates the frequency, rate or extent of androgen secretion. (Gene Ontology, GO_2000834)
desmosome assembly: JUP, PKP2, PKP3, PRKCA
  A cellular process that results in the aggregation, arrangement and bonding together of a set of components to form a desmosome. A desmosome is a patch-like intercellular junction found in vertebrate tissues, consisting of parallel zones of two cell membranes, separated by an space of 25-35 nm, and having dense fibrillar plaques in the subjacent cytoplasm. (Gene Ontology, GO_0002159)
positive regulation of meiotic cell cycle: NPM2, OOEP, SIRT2
  Any process that activates or increases the frequency, rate or extent of progression through the meiotic cell cycle. (Gene Ontology, GO_0051446)
